Organism: Dictyostelium discoideum
Source: Gene Ontology annotations
Aspect: biological process
Evidence codes: IBA biological aspect of ancestor; ISS sequence or structural similarity

Genes annotated directly (3):
- ncstn (gamma-secretase subunit): acts upstream of or within, ISS
- psenB (peptidase A22 family protein): involved in, IBA
- psenA (peptidase A22 family protein): involved in, IBA

GO term: membrane protein ectodomain proteolysis
The proteolytic cleavage of transmembrane proteins and release of their ectodomain (extracellular domain).
Identifier: GO:0006509
Synonyms: ectodomain cleavage
Parent terms: is a membrane protein proteolysis
